Organism: Homo sapiens
Source: miEAA, GO Annotations indirect mature

microRNAs (114):
- hsa-let-7d-3p
- hsa-miR-103a-2-5p
- hsa-miR-106a-3p
- hsa-miR-1207-5p
- hsa-miR-1224-5p
- hsa-miR-1237-3p
- hsa-miR-1248
- hsa-miR-1265
- hsa-miR-1267
- hsa-miR-128-3p
- hsa-miR-129-5p
- hsa-miR-1304-5p
- hsa-miR-130b-5p
- hsa-miR-149-5p
- hsa-miR-155-5p
- hsa-miR-183-5p
- hsa-miR-192-3p
- hsa-miR-192-5p
- hsa-miR-211-5p
- hsa-miR-2115-3p
- hsa-miR-2116-5p
- hsa-miR-2117
- hsa-miR-216a-3p
- hsa-miR-22-5p
- hsa-miR-3064-5p
- hsa-miR-3120-5p
- hsa-miR-3128
- hsa-miR-3147
- hsa-miR-3171
- hsa-miR-3182
- hsa-miR-3191-5p
- hsa-miR-326
- hsa-miR-330-5p
- hsa-miR-335-5p
- hsa-miR-33a-5p
- hsa-miR-361-5p
- hsa-miR-3613-3p
- hsa-miR-3614-3p
- hsa-miR-3619-3p
- hsa-miR-367-5p
- hsa-miR-3671
- hsa-miR-3680-3p
- hsa-miR-3681-3p
- hsa-miR-377-3p
- hsa-miR-3915
- hsa-miR-3928-3p
- hsa-miR-4273
- hsa-miR-4328
- hsa-miR-4425
- hsa-miR-450a-1-3p
- hsa-miR-4652-3p
- hsa-miR-4666b
- hsa-miR-4677-5p
- hsa-miR-4684-3p
- hsa-miR-4689
- hsa-miR-4690-3p
- hsa-miR-4720-5p
- hsa-miR-4736
- hsa-miR-4743-3p
- hsa-miR-4747-5p
- hsa-miR-4753-3p
- hsa-miR-4763-3p
- hsa-miR-4776-3p
- hsa-miR-4794
- hsa-miR-4799-3p
- hsa-miR-5011-3p
- hsa-miR-5088-3p
- hsa-miR-518c-5p
- hsa-miR-5196-5p
- hsa-miR-548aa
- hsa-miR-548ac
- hsa-miR-548ao-5p
- hsa-miR-548ap-3p
- hsa-miR-548ax
- hsa-miR-548bb-3p
- hsa-miR-548d-3p
- hsa-miR-548h-3p
- hsa-miR-548t-3p
- hsa-miR-548z
- hsa-miR-5582-3p
- hsa-miR-5585-5p
- hsa-miR-5588-5p
- hsa-miR-5685
- hsa-miR-5692a
- hsa-miR-570-3p
- hsa-miR-5701
- hsa-miR-593-3p
- hsa-miR-607
- hsa-miR-6076
- hsa-miR-6504-5p
- hsa-miR-664a-5p
- hsa-miR-6739-3p
- hsa-miR-6764-3p
- hsa-miR-6797-3p
- hsa-miR-6814-5p
- hsa-miR-6817-3p
- hsa-miR-6818-3p
- hsa-miR-6824-3p
- hsa-miR-6844
- hsa-miR-6846-3p
- hsa-miR-6858-5p
- hsa-miR-6873-3p
- hsa-miR-6888-3p
- hsa-miR-6895-3p
- hsa-miR-7110-3p
- hsa-miR-7150
- hsa-miR-7156-5p
- hsa-miR-7843-3p
- hsa-miR-7849-3p
- hsa-miR-8055
- hsa-miR-8066
- hsa-miR-8485
- hsa-miR-942-5p
- hsa-miR-944

microRNA set: 3',5'-cyclic-GMP phosphodiesterase activity (GO:0047555)
